Organism: Danio rerio
Source: Gene Ontology annotations
Aspect: biological process
Evidence codes: IBA biological aspect of ancestor

Genes annotated directly (1):
- nagpa (N-acetylglucosamine-1-phosphodiester alpha-N-acetylglucosaminidase): involved in, IBA

GO term: secretion of lysosomal enzymes
The controlled release of lysosomal enzymes by a cell.
Identifier: GO:0033299
Parent terms: is a protein secretion
